Phenotype: resistance to chemicals: normal (canavanine)
Species: Candida albicans SC5314
Database: Candida Genome Database phenotype annotations
Parent terms: is a resistance to chemicals: normal

Genes whose perturbation gives this phenotype (1):
- XOG1 (glucan 1,3-beta-glucosidase): null, homozygous diploid, classical genetics PMID:9308184
